nucleotidase activity
Xenopus laevis, Gene Ontology annotations

Catalysis of the reaction: a nucleotide + H2O = a nucleoside + phosphate.

Identifier: GO:0008252
Parent terms: is a phosphatase activity
Child terms with annotated genes: 5'-nucleotidase activity (8); 3'(2'),5'-bisphosphate nucleotidase activity (1)
Aspect: molecular function
Evidence codes: IEA electronic annotation

Genes annotated directly (1):
- nt5m.L (5',3'-nucleotidase, mitochondrial L homeolog): enables, IEA

Further genes annotated to more specific terms (8):
- bpnt1.L (3'(2'), 5'-bisphosphate nucleotidase 1 L homeolog)
- hddc2.L (HD domain containing 2 L homeolog)
- nt5c2.L (5'-nucleotidase, cytosolic II L homeolog)
- nt5c3a.L (5'-nucleotidase, cytosolic IIIA L homeolog)
- nt5dc4.L (5'-nucleotidase domain containing 4 L homeolog)
- nt5e.L (5'-nucleotidase, ecto (CD73) L homeolog)
- nt5e.S (5'-nucleotidase, ecto (CD73) S homeolog)
- nt5m.S (5',3'-nucleotidase, mitochondrial S homeolog)
